# microphthalmia

Organism: Danio rerio
Source: Alliance of Genome Resources disease annotations
Evidence codes: IEA electronic annotation; TAS traceable author statement

An eye disease where one or both eyeballs are abnormally small.

Associated genes (29):
- adamts18 (ADAM metallopeptidase with thrombospondin type 1 motif, 18): implicated via orthology, IEA based on ADAMTS18 (Hsa)
- arhgap36 (Rho GTPase activating protein 36): implicated via orthology, IEA based on Arhgap6 (Mmu)
- crim1 (cysteine rich transmembrane BMP regulator 1 (chordin-like)): implicated, TAS PMID:30979021
- cryba1a (crystallin, beta A1a): implicated via orthology, IEA based on Cryba1 (Rno)
- disp1 (dispatched RND transporter family member 1): implicated via orthology, IEA based on DISP1 (Hsa)
- gdf6a (growth differentiation factor 6a): implicated, TAS (s327) PMID:23737474
- gja1a (gap junction protein alpha 1a): implicated via orthology, IEA based on GJA1 (Hsa)
- gja1b (gap junction protein alpha 1b): implicated via orthology, IEA based on GJA1 (Hsa)
- gja8a (gap junction protein alpha 8 paralog a): implicated via orthology, IEA based on Gja8 (Rno)
- gja8b (gap junction protein alpha 8 paralog b): implicated via orthology, IEA based on Gja8 (Rno)
- hccsa.1 (holocytochrome c synthase a): implicated via orthology, IEA based on CYC3 (Sce), HCCS (Hsa), Hccs (Mmu)
- hccsa.2 (holocytochrome c synthase a, tandem duplicate 2): implicated via orthology, IEA based on CYC3 (Sce), HCCS (Hsa), Hccs (Mmu)
- hccsb (holocytochrome c synthase b): implicated via orthology, IEA based on CYC3 (Sce), HCCS (Hsa), Hccs (Mmu)
- ipo13b (importin 13b): implicated, TAS PMID:29700284
- lrp5 (low density lipoprotein receptor-related protein 5): implicated via orthology, IEA based on LRP5 (Hsa)
- mab21l1 (mab-21-like 1): implicated via orthology, IEA based on mab-21 (Dme)
- mab21l2 (mab-21-like 2): implicated via orthology, IEA based on mab-21 (Dme)
- mfrp (membrane frizzled-related protein): implicated, TAS (mw78) PMID:28002843 | implicated via orthology, IEA based on MFRP (Hsa)
- mid1 (midline 1): implicated via orthology, IEA based on Mid1 (Mmu)
- mitfa (melanocyte inducing transcription factor a): implicated via orthology, IEA based on MITF (Hsa)
- mitfb (melanocyte inducing transcription factor b): implicated via orthology, IEA based on MITF (Hsa)
- pax6a (paired box 6a): implicated via orthology, IEA based on PAX6 (Hsa), Pax6 (Rno)
- pax6b (paired box 6b): implicated via orthology, IEA based on PAX6 (Hsa), Pax6 (Rno)
- ralbp1 (ralA binding protein 1): implicated via orthology, IEA based on Ralbp1 (Mmu)
- rbm24a (RNA binding motif protein 24a): implicated, TAS PMID:30979021
- smchd1 (structural maintenance of chromosomes flexible hinge domain containing 1): implicated via orthology, IEA based on SMCHD1 (Hsa)
- smg9 (SMG9 nonsense mediated mRNA decay factor): implicated via orthology, IEA based on SMG9 (Hsa)
- stau2 (staufen double-stranded RNA binding protein 2): implicated via orthology, IEA based on Stau2 (Rno)
- trpm3 (transient receptor potential cation channel, subfamily M, member 3): implicated via orthology, IEA based on Trpm3 (Mmu)

Further genes annotated to more specific terms (27):
aldh1a3 alx1 bcor bmp4 gdf3 gdf6b hdac6 hmgb3a hmgb3b myrf naa10 nhsa nhsb otx2b prss56 raraa rarab rax rx1 rx2 six6a six6b sox2 stra6 tmem98
vax1 vsx2

Identifier: DOID:10629
Synonyms: anophthalmia/microphthalmia; microphthalmos
Parent terms: is a eye disease; is a Eye Abnormalities
Child terms with annotated genes: nanophthalmos (4); optic disc anomalies with retinal and/or macular dystrophy (2); syndromic microphthalmia (18); isolated microphthalmia (10); frontonasal dysplasia 3 (1); cataract 40 (2); chondrodysplasia with platyspondyly, distinctive brachydactyly, hydrocephaly, and microphthalmia (1)
